# TG(20:3n6/16:0/18:4(6Z,9Z,12Z,15Z))

Organism: Homo sapiens
Source: Harmonizome dataset HMDB Metabolites of Enzymes
Set type: metabolite
Association: protein-metabolite associations by manual literature curation
Measurement: association by literature curation

Genes (34):
PNPLA4 APOE DGAT1 CPT2 LIPG LIPF CES1 MGLL LIPE SLC27A1 LIPA APOC3 CPT1B LPL MOGAT1 APOA4 PNPLA3 PLB1 APOA5 CEL APOA1 PNLIPRP2 MOGAT3 PNLIP MTTP
MOGAT2 P4HB CETP LIPC DGAT2 PNLIPRP1 CPT1A APOB CD36

Link: http://www.hmdb.ca/metabolites/HMDB53683
